mitochondrion transport along microtubule
Dictyostelium discoideum, Gene Ontology annotations

The directed movement of a mitochondrion along a microtubule, mediated by motor proteins.

Identifier: GO:0047497
Synonyms: mitochondrial migration along microtubule; mitochondrial transport along microtubule
Parent terms: is a establishment of mitochondrion localization, microtubule-mediated; is a organelle transport along microtubule
Aspect: biological process
Evidence codes: ISS sequence or structural similarity

Genes annotated directly (1):
- DDB_G0282223 (hypothetical protein): involved in, ISS
